# central nervous system maturation

Organism: Mus musculus
Source: Gene Ontology annotations
Aspect: biological process
Evidence codes: IEA electronic annotation; IMP mutant phenotype; ISO sequence orthology

A developmental process, independent of morphogenetic (shape) change, that is required for the central nervous system to attain its fully functional state. The central nervous system is the core nervous system that serves an integrating and coordinating function. In vertebrates it consists of the brain and spinal cord. In those invertebrates with a central nervous system it typically consists of a brain, cerebral ganglia and a nerve cord.

Genes annotated directly (2):
- Atp6ap2 (ATPase, H+ transporting, lysosomal accessory protein 2): involved in, IMP PMID:30985297; IEA; ISO
- Cx3cr1 (C-X3-C motif chemokine receptor 1): involved in, IMP PMID:24487234

Further genes annotated to more specific terms (7):
Arcn1 Cacna1a Cdk5r1 Cdk5r2 Cend1 Grin1 Rere

Identifier: GO:0021626
Parent terms: is a anatomical structure maturation; part of central nervous system development
Child terms with annotated genes: hindbrain maturation (7)
